# infraorbital lateral line neuromast

Organism: Danio rerio
Source: ZFIN single-gene phenotypes, by affected structure or process
Aspect: zebrafish anatomy

Neuromast that is part of the infraorbital lateral line. (Also see Anatomical Atlas entry for lateral line by T. Whitfield.)

Genes whose perturbation gives this phenotype (1):
- edn1 (endothelin 1): (decreased amount) WT + MO1-edn1 ZDB-PUB-030304-18

Identifier: ZFA:0000813
Synonyms: neuromast infraorbital; neuromasts infraorbital
Parent terms: is a neuromast; part of infraorbital lateral line
